lissencephaly 8
Homo sapiens, Alliance of Genome Resources disease annotations

A lissencephaly characterized by delayed psychomotor development, intellectual disability with poor or absent speech, early-onset refractory seizures, and hypotonia that has material basis in homozygous or compound heterozygous mutation in the TMTC3 gene on chromosome 12q21.32.

Identifier: DOID:0112233
Synonyms: LIS8; TMTC3-RELATED CONDITION
Parent terms: is a lissencephaly; is a autosomal recessive disease
Evidence codes: IAGP association of genotype and phenotype

Associated genes (1):
- TMTC3 (transmembrane O-mannosyltransferase targeting cadherins 3): implicated, IAGP
